Organism: Mus musculus
Source: miEAA, miRTarBase mature

microRNAs (1):
mmu-miR-466q

microRNA set: Cyb5r2
